# GLI4 (GLI family zinc finger 4)

Organism: Homo sapiens
Source: ChEA3 tissue library, liver
Content: genes co-expressed with the factor in samples of this tissue

Co-expressed genes (300):
ZFTRAF1, PPP1R16A, KIFC2, TSNARE1, IDUA, LRRC14, ADCK5, PUF60, VPS28, STX10, FBXL6, SCRIB, ZNF696, SHARPIN, GPAA1, PARP10, NRBP2, SACK1H, GRINA, FASTK, BOP1, GSDMD, E4F1, OPLAH, SLC33A2,
HSF1, ZBTB7B, DHX34, RNPEPL1, ZFP41, HDAC10, PCED1A, ANO8, HGH1, MZF1, SLC12A9, ZC3H3, MROH1, LZTR1, TSC2, SPATC1, IGSF8, TELO2, AMDHD2, MIB2, RP11-514P8.6, ZNF219, INO80E, BRAT1, WDR13,
YJU2B, TIGD5, EEF1D, PLOD3, TAFAZZIN, FLYWCH1, CAPN15, GAA, UCKL1, ASB16, TOP1MT, CRTC2, NPEPL1, CLCN7, ZNF707, RHOT2, PLA2G6, ZNF517, FBXL8, HSPB1, GIGYF1, MROH6, INO80B, MAP3K10, PYCR3,
AP5Z1, CC2D1A, NECAB3, TRABD, THEM6, WDR97, CXXC1, AJM1, NAPRT, RNF207, BICRA, CAPN10, MAF1, ABCB8, EXOSC4, CACTIN, KRTCAP2, NOL3, RAB11B, UNKL, GHDC, GAK, CPSF1, ASLP1, FAM3A,
POLRMT, ENGASE, TMEM259, OR2I1, ATF6B, TMUB1, HSF4, PSMD4, KAT2A, BTBD2, APBA3, ALDH16A1, AGAP3, SF3B4, SH3GL1P3, SCAMP3, DPM3, SLC38A10, TYK2, ZNF335, TMEM161A, CROCC, FAAP100, SCX, XAB2,
POLM, RHPN1, GPR137, QTRT1, MYH14, C1orf35, ARRDC2, NFKBIL1, PYGO2, LMF2, PLVAP, B3GAT3, NOXA1, RTEL1-TNFRSF6B, COX8A, BORCS8, RP11-5A19.5, SH2B1, TRMT61A, TBL3, GPS1, ABCD1, OGFR, TRMT2A, FZR1,
ZMIZ2, PIGT, BRF1, C1orf159, TYMP, D2HGDH, PTPN23, INTS11, TMEM175, DUS1L, RNF44, CLDN15, ZNF76, TUBGCP6, CRIPAK, GTPBP6, CLN6, HS1BP3, FBXW4, BICDL1, TEPSIN, MAN2C1, ESRRA, NAA80, CLASRP,
ZNF865, DENND4B, EGLN2, FBXW5, INPP5E, DNAJB2, ZNF467, FCSK, GTF2IP13, HDAC5, MAP2K7, DGKQ, TECPR1, EIF3G, RRS1, CLK2, DVL1, ZNF862, KMT5C, MRM1, PRKD2, CORO1B, WHRN, INTS1, SAMD10,
FLAD1, MTG2, TRAPPC9, RETREG2, MED16, APC2, C6orf136, CLPTM1, PRR14, RAP2CP1, NDUFB7, ZNF213, CBX8, TGM3, NRG2, BOLA2B, SART1, MAP3K11, CTD-2192J16.22, ZNF687, LENG8, CRTC1, RFX1, RP11-460E7.8, CDIPT,
VPS16, CCDC61, ABCA2, ABHD17A, PPP1R37, RABEP2, WDR55, GGA1, LMF1, MAU2, ZNF783, HEXD, ATP13A1, RBM42, ZNF672, KCNC3, CYC1, ARFRP1, LRSAM1, SIRT6, ULK3, ZNF768, GBA1, ZNF444, PFDN6,
APOE, RAB40C, RING1, RP4-800G7.2, ADAMTS10, HIP1R, TMEM115, DDRGK1, RGS14, APH1A, TICAM1, TLE5, EPN1, CTBP1, WIZ, RBCK1, USF2, PABPC1L, RAB24, FAM78B, PFKL, PPP1R12C, TPCN1, BAIAP3, MTX1,
FAM229A, RFNG, CCDC124, LEMD2, ENTREP3, LYNX1, KLHL29, ALS2CL, MOSPD3, WDR90, DDX41, LRCH4, FBRSL1, CCHCR1, PIDD1, PCSK4, SH3BP5L, ANKRD16, MED25, MEN1, MGRN1, MVB12A, KCNG2, METRN, MED15
